# Wolman disease ORPHA:75233

Organism: Homo sapiens
Source: Enrichr library Orphanet Augmented 2021
Set type: genes associated with a disease
Resource: http://www.orphadata.org/

Genes (101):
ACP5, ADAMDEC1, ARL6IP5, ASAH1, ATP6AP2, ATP6V0E1, B2M, C1QA, CAPG, CARD16, CASP1, CCL13, CCL18, CCL8, CCR1, CCR5, CD14, CD68, CD86, CLEC10A, CMTM6, CREBL2, CREG1, CRYL1, CSF1R,
CTSA, CTSB, CTSD, CTSO, CTSS, CXCL16, DCSTAMP, DDX60, DPYD, FBP1, FCER1G, FLVCR2, FPR3, FTL, FUCA1, GBP1, GM2A, GNS, GPR137B, GRN, GSAP, HEXB, HMOX1, IFI30, IFIH1,
IFIT2, IFIT3, IFIT5, IFNGR1, IL1RN, ITGB2, LACC1, LAMP2, LAP3, LGALS3, LIPA, LY86, LY96, M6PR, MARCO, MFSD1, MRC1, NAGA, NCF2, NPC2, OAS1, OSTF1, PDCD1LG2, PEPD, PSAP,
PSMB8, RNF13, RTP4, SAMHD1, SCP2, SCPEP1, SDCBP, SERPINB8, SIGLEC7, SLAMF8, SLC2A9, SLC31A2, SLC66A3, SLC9A9, SQOR, SUCNR1, TFEC, TGFBR2, TIFAB, TLR1, TMEM9B, TNFSF13, TPP1, TRAM1, TREM2,
TRIM34
